# positive regulation of circadian sleep/wake cycle, sleep

Organism: Homo sapiens
Source: Gene Ontology annotations
Aspect: biological process
Evidence codes: IEA electronic annotation

Any process that activates or increases the duration or quality of sleep, a readily reversible state of reduced awareness and metabolic activity that occurs periodically in many animals.

Genes annotated directly (1):
- ADORA2A (adenosine A2a receptor): involved in, IEA

Further genes annotated to more specific terms (4):
GHRH, GHRHR, GHRL, MTNR1B

Identifier: GO:0045938
Synonyms: positive regulation of sleep; up regulation of circadian sleep/wake cycle, sleep; up-regulation of circadian sleep/wake cycle, sleep; upregulation of circadian sleep/wake cycle, sleep
Parent terms: is a positive regulation of circadian rhythm; is a regulation of circadian sleep/wake cycle, sleep; is a positive regulation of behavior
Regulates: positively regulates circadian sleep/wake cycle, sleep
Child terms with annotated genes: positive regulation of circadian sleep/wake cycle, REM sleep (1); positive regulation of circadian sleep/wake cycle, non-REM sleep (3)
